GeneRIF Biological Term Annotations
Organism: Homo sapiens
Source: Harmonizome
Statements describing functions of genes distilled from biomedical publications

antinociceptive: CNR2, COMT, GNAI1, HTR4, MAPK14, OPRM1
a880t: DKC1, TERT
smad2smad4: SMAD2, SMAD3, SMAD4, TGFB1, TGFBR2, TP53
tyr992: EGFR, PTPN11
uutuc: AR, PARVB
cannibalism: CTSK, CTSS, NUPR1, TM9SF4
agerageinduced: DPP4, IGF2R
ser202thr205: APOE, CDK5R1
wjmsc: EPAS1, HIF1A
trigsh: ABCC1, GSTP1
alkylosing: IL1A, IL38
etilogical: APBA3, MAPT
tmem106bmap6: MAP6, TMEM106B
rac1protein: CD44, CTTN, PKN1, PLCG1, RAC1
netrin4neogenin: NEO1, NTN4
sns314: AURKA, AURKB, AURKC
tensioned: ITGA5, ITGB1
kirastransformed: EREG, KRAS, NFKB1
tbpgr: NR3C1, TBP
medaka: GNRHR, PLCZ1, RBM8A
gipi3k: C5AR1, MAPK14, RPS19
mif4gd: EIF3E, MIF4GD
  MIF4G domain containing. This gene encodes a protein which interacts with the N-terminus of the stem-loop binding protein (SLBP) and the 3' end of histone mRNA. This interaction facilitates the activation of histone mRNA translation. Alternative splicing results in multiple transcript variants encoding different isoforms. [provided by RefSeq, Jun 2011] (NCBI Entrez Gene Database, 57409)
patedj: PATE1, PATE2, PATE3, PATE4
prepuce: MAPK8, MAPK9, PIP
  A fold of skin that covers the glans of the penis. (Experimental Factor Ontology, EFO_0001664)
g60d: CYP2D6, HNF4A
p2purinergic: ENTPD1, RPLP2
bcatc: BCAT1, BCAT2
cbc: NCBP1, NCBP2, PARN, SLBP
  A complete blood cell count quantifies specific blood components. (Experimental Factor Ontology, EFO_0004586)
serostatus: COMT, HLA-DQB1, HLA-DRB1, TLR4
trnasec: GPX1, SEPSECS
